# ZNF232 (zinc finger protein 232)

Organism: Homo sapiens
Source: ChEA3 tissue library, osteoblast
Content: genes co-expressed with the factor in samples of this tissue

Co-expressed genes (300):
RAC3, PMAIP1, LIAS, SERF1A, LKAAEAR1, FKBP1B, BFSP1, DPPA4, ALKBH7, ULK4P1, RNF7, SPATA24, INKA1, RPL13P12, GON7, TIMM9, ENDOG, PTPMT1, HIKESHI, KLRC3, OPRPN, RP11-851M3.1, RAB5IF, TRIM7, LINC02694,
ZNF593, TRAPPC6A, COMTD1, EXOSC1, AC245100.1, BLVRA, SP8, GEMIN2, TAF9, COX7A2L, TMEM14C, C1orf122, RPS27A, TIMM8B, METTL23, RPP38, SRA1, HINT1, TRIM71, H2BC9, HOPX, RPS7P10, DMAC1, C1orf50, BTF3L4P2,
MED11, DYNLT2B, CHCHD1, SURF2, COPS9, SEC11A, MRPL34, PRDX5, PMS2P1, TMEM52, PDCD2, RANGRF, NOP10, BEX2, MRPL32, SUMO2P17, MRPL41, MICOS13, TRIAP1, ZCCHC10, CCNB1IP1, RP11-108M9.5, MRPS21, ECI1, PXMP2,
HHATL, NDUFC2, STRBP, HES4, PTRH2, ZNHIT3, LSM1, TOMM5, TEFM, POLR1H, CAMTA1, RPS2P46, RSL24D1, SS18L2, KANK3, RAMP2, LYSET, ANAPC10, RP11-345J4.5, RP11-452G18.2, RPS26, AC241585.1, RPP40, MRPS33, RPL26L1,
EIF3M, NDUFAF2, PTRHD1, TMSB15B, RP11-83J16.1, ZNF32, RALYL, AC022153.1, ANAPC11, DRC12, S100A2, NPM3, MAIP1, RHOH, UQCR10, MRPL47, SUPT3H, ZNHIT1, BOLA2, KGD4, LAMTOR4, TMEM160, NDUFA2, TMEM126A, COMMD6,
MRPL40, ARG2, ARHGDIG, DPH5, COA6, CRYBG2, MTHFS, XXYAC-YRM2136_A.2, NUTM2F, MRPL1, ABC7-42391500H16.4, RHOV, MAGOHB, SMDT1, EXOSC4, ETNPPL, ATP5ME, MRPS31, SERF1B, ITGAE, PSMA4, NDUFB11, SDHAF3, ECE2, RPS15A,
UBE2E1, C12orf57, SF3B6, RPL41, AC009506.2, RP9, PHOX2A, POP5, RPL31, DCXR, NDUFAF4, CKLF, TEN1, ERVMER34-1, C8orf88, RPL34, DDT, CMC1, DNAAF2, STYXL1, PTS, ZNF771, CREM, SYCE3, MNAT1,
MRPL20, GCG, RBP7, TIMM17B, CWC15, CMC4, ATP5PO, COX14, CYSRT1, NDUFB4, NDUFA6, TZMP1, MRPL50, COX7C, RGS10, MAGEA9B, HSD3BP5, C16orf95, S100A3, COA5, NDUFB2, CCDC167, SYCE1L, MRPL55, MRPL46,
RPS17, GTF2F2, TMEM242, UQCC4, RLN2, MRPL52, UQCRQ, SMIM26, PFDN2, KRT10-AS1, SLC25A33, ZNF428, POLR2K, MRPS14, COA4, PSMA5, CHAC2, RPL23, NDUFB6, NT5C3B, GKAP1, TMEM256, MRPL13, TSR3, NDUFA1,
AC090498.1, RP11-83M16.1, ITGA2B, PET117, RAMAC, TXNL4A, MRPS17, NUDT16L1, RPL23AP65, PI3, MRPL18, C19orf53, ZNF684, RAB32, CH17-13I23.3, NME2, PSMA3, MRPL27, SPINK2, ZFAND2B, RPL39, POLB, RPS2P32, UQCC3, RPS19BP1,
MRPL54, KCNE2, CLPSL1, RP11-492M23.2, HINT2, LSM10, ZNHIT2, SETD9, RPP21, POLR2G, MRPL51, FAM229B, MRPL30P1, EAF2, NDUFB3, COX16, ACBD6, EMC6, TMEM141, SLC25A26, CAMLG, GHITM, C6orf52, LYSMD2, COX6A1,
BCAS2, MRPL36, COXFA4, CCL11, RPS13, RPL32, SNAPC5, MRPS23, SMIM19, PSMD7, B3GALT1, NDUFB5, MRPL33, TBCA, COX7A2, NEDD8, GTF2A2, CGRRF1, OVCA2, CFAP68, TNNI3, MIEN1, IFI27L1, TMEM126B, RNASEH2C
